Organism: Homo sapiens
Source: DisGeNET, all sources
Class: Sign or Symptom

Score 0.1 to 0.3 (2):
- GDF5 (growth differentiation factor 5)
- BSCL2 (BSCL2 lipid droplet biogenesis associated, seipin)

Score below 0.1, mostly text-mined (36):
ACLY CALCA COMP NGF TNF VEGFA CDX2 CHI3L1 COL9A2 CYP19A1 DPEP1 EDNRA F11 FPR1 GLA IFNG IL6 IL7 IL10 IL13 NHS NTRK1 PCSK6 S100A12 CLEC11A
TAC1 TACR1 VDR TRPV1 MARCHF6 MMD SETD2 ZNF410 PTCRA MIR21 LINC02605

Disease: Knee pain
UMLS: C0231749
